pace of P lineage defective early emb
Caenorhabditis elegans, WormBase phenotype annotations

More than five minutes between AB and P1 divisions.

Identifier: WBPhenotype:0000046
Parent terms: is a cell division variant; is a embryonic cell lineage variant

Genes whose perturbation gives this phenotype (18):
- cdc-48.2 (Transitional endoplasmic reticulum ATPase homolog 2): (RNAi) WBPaper00025054
- div-1 (DNA polymerase alpha subunit B): (RNAi) WBPaper00025054
- elb-1 (Ubiquitin-like domain-containing protein): (RNAi) WBPaper00025054
- F44B9.8 (putative replication factor C subunit 5): (RNAi) WBPaper00025054
- lrr-1 (PIF1/LRR1 pleckstrin homology domain-containing protein): (RNAi) WBPaper00025054
- mdt-30 (Glutamine/asparagine-rich protein mdt-30): (RNAi) WBPaper00025054
- pole-1 (DNA polymerase epsilon catalytic subunit): (RNAi) WBPaper00025054
- pole-2 (putative DNA polymerase epsilon subunit 2): (RNAi) WBPaper00025054
- rfc-3 (Replication factor C subunit 3): (RNAi) WBPaper00025054
- rfc-4 (Replication factor C subunit 4): (RNAi) WBPaper00025054
- sld-5 (DNA replication complex GINS protein SLD5;DNA replication complex GINS protein SLD5 C-terminal domain-containing protein): (RNAi) WBPaper00025054
- smk-1 (Serine/threonine-protein phosphatase 4 regulatory subunit 3-like central domain-containing protein): (RNAi) WBPaper00025054
- T04A8.7 (1,4-alpha-glucan branching enzyme): (RNAi) WBPaper00025054
- T24C4.5 (DNA primase): (RNAi) WBPaper00025054
- ufd-1 (Ubiquitin fusion degradation protein 1 homolog): (RNAi) WBPaper00025054
- unc-32 (V-type proton ATPase 116 kDa subunit a 1): (RNAi) WBPaper00025054
- xpo-1 (Exportin-1 C-terminal domain-containing protein;Importin N-terminal domain-containing protein): (RNAi) WBPaper00025054
- Y70G10A.3 (Solute carrier organic anion transporter family member): (RNAi) WBPaper00025054
